Ribosome: rRNA
Caenorhabditis elegans, WormCat

Genes (13):
- rrn-4.1 (5S ribosomal RNA)
- rrn-4.10 (5S ribosomal RNA)
- rrn-4.11 (5S ribosomal RNA)
- rrn-4.13 (5S ribosomal RNA)
- rrn-4.14 (5S ribosomal RNA)
- rrn-4.15 (5S ribosomal RNA)
- rrn-4.3 (5S ribosomal RNA)
- rrn-4.4 (5S ribosomal RNA)
- rrn-4.5 (5S ribosomal RNA)
- rrn-4.6 (5S ribosomal RNA)
- rrn-4.7 (5S ribosomal RNA)
- rrn-4.8 (5S ribosomal RNA)
- rrn-4.9 (5S ribosomal RNA)
